Sm-like protein family complex
Mus musculus, Gene Ontology annotations

A protein complex containing members of the Like-Sm family of proteins, which includes both the Sm proteins and the Lsm proteins, and which generally form hexameric or heptameric ring structures which bind to RNA. While some of these ring complexes may form independently of RNA, many only form in association with their target RNA. In addition to Lsm-family proteins, many of these complexes contain additional protein members. Members of this family of complexes include the snRNPs which comprise the majority of the spliceosome. Others are involved in the 5' to 3' degradation pathways of mRNAs in the cytoplasm and of unspliced transcripts in the nucleus, as well as other diverse roles.

Identifier: GO:0120114
Parent terms: is a protein-containing complex
Child terms with annotated genes: small nuclear ribonucleoprotein complex (1113); SMN complex (10); pICln-Sm protein complex (6); SMN-Gemin2 complex (1); SMN-Sm protein complex (17); Lsm2-8 complex (7); Lsm1-7-Pat1 complex (5)
Aspect: cellular component
Further genes annotated only to more specific terms: 1124
Evidence codes: IBA biological aspect of ancestor

Genes annotated directly (1):
- Gemin7 (gem nuclear organelle associated protein 7): part of, IBA
